VSIG4 (Homo sapiens): relations recorded in curated interaction databases

VSIG4 interacts with ABCB6 (BioGRID) [PMID 33961781]; ABCB7 (BioGRID) [PMID 33961781]; ABHD18 (IntAct/BioGRID) [PMID 26186194, 28514442]; ACVR2A (BioGRID) [PMID 33961781]; ADGRL1 (IntAct/BioGRID) [PMID 26186194, 28514442, 33961781]; AGPAT2 (BioGRID) [PMID 33961781]; AGPAT5 (BioGRID) [PMID 33961781]; AHCTF1 (BioGRID) [PMID 33961781]; ALG2 (BioGRID) [PMID 33961781]; ANTXR1 (BioGRID) [PMID 33961781]; AP3S1 (IntAct/BioGRID) [PMID 26186194, 28514442, 33961781]; APP (BioGRID) [PMID 21832049]; ARFGEF1 (BioGRID) [PMID 33961781]; ARFGEF2 (BioGRID) [PMID 33961781]; ATAD3B (BioGRID) [PMID 33961781]; ATP12A (BioGRID) [PMID 33961781]; ATP13A1 (BioGRID) [PMID 33961781]; ATP2B2 (IntAct/BioGRID) [PMID 26186194, 28514442, 33961781]; ATP2B4 (BioGRID) [PMID 33961781]; ATP2C1 (BioGRID) [PMID 26186194, 33961781]; AURKB (BioGRID) [PMID 33961781]; BMPR1A (BioGRID) [PMID 33961781]; C3 (IntAct/HPRD) [PMID 16530040]; CDC42EP1 (BioGRID) [PMID 33961781]; CDC42SE2 (BioGRID) [PMID 26186194].
VSIG4 interacts with CDS2 (BioGRID) [PMID 33961781]; CISD1 (BioGRID) [PMID 33961781]; CMTM6 (BioGRID) [PMID 33961781]; CMTM8 (BioGRID) [PMID 33961781]; CPT1A (BioGRID) [PMID 33961781]; CTPS2 (BioGRID) [PMID 33961781]; CYBA (BioGRID) [PMID 33961781]; DAGLB (IntAct/BioGRID) [PMID 26186194, 28514442]; DDR1 (BioGRID) [PMID 33961781]; DENND6A (IntAct/BioGRID) [PMID 26186194, 28514442, 33961781]; DHRS7B (BioGRID) [PMID 33961781]; DNAJC11 (BioGRID) [PMID 33961781]; DOCK1 (BioGRID) [PMID 33961781]; DOCK5 (BioGRID) [PMID 33961781]; ECPAS (BioGRID) [PMID 33961781]; ERBB2 (BioGRID) [PMID 26186194]; F3 (BioGRID) [PMID 33961781]; FADS2 (BioGRID) [PMID 26186194]; FANCA (BioGRID) [PMID 33961781]; FANCI (BioGRID) [PMID 33961781]; FAR2 (BioGRID) [PMID 26186194]; FASTKD1 (BioGRID) [PMID 33961781]; FASTKD5 (BioGRID) [PMID 33961781]; FATE1 (IntAct/BioGRID) [PMID 32296183]; FLT4 (BioGRID) [PMID 26186194].
VSIG4 interacts with FRMD5 (BioGRID) [PMID 33961781]; GALNT1 (BioGRID) [PMID 33961781]; GALNT11 (BioGRID) [PMID 26186194]; GBF1 (BioGRID) [PMID 33961781]; GFPT2 (BioGRID) [PMID 33961781]; GK (IntAct/BioGRID) [PMID 26186194, 28514442, 33961781]; GLT8D1 (BioGRID) [PMID 33961781]; GPAT4 (BioGRID) [PMID 33961781]; HEATR1 (BioGRID) [PMID 33961781]; HEATR6 (BioGRID) [PMID 33961781]; INTS4 (IntAct/BioGRID) [PMID 26186194, 28514442, 33961781]; INTS5 (BioGRID) [PMID 33961781]; INTS7 (IntAct/BioGRID) [PMID 26186194, 28514442, 33961781]; INTS8 (BioGRID) [PMID 33961781]; IPO13 (BioGRID) [PMID 33961781]; JAGN1 (IntAct/BioGRID) [PMID 32296183]; JAK1 (BioGRID) [PMID 33961781]; KCNN4 (BioGRID) [PMID 33961781]; KDELR3 (IntAct/BioGRID) [PMID 26186194, 28514442]; KIDINS220 (IntAct/BioGRID) [PMID 26186194, 28514442, 33961781]; KLHDC3 (BioGRID) [PMID 26186194, 33961781]; L2HGDH (BioGRID) [PMID 33961781]; LPCAT2 (BioGRID) [PMID 33961781]; LPCAT4 (BioGRID) [PMID 33961781]; LPGAT1 (BioGRID) [PMID 33961781].
VSIG4 interacts with LRFN1 (BioGRID) [PMID 33961781]; LRFN3 (BioGRID) [PMID 33961781]; MAN1B1 (BioGRID) [PMID 33961781]; MAP2K7 (IntAct/BioGRID) [PMID 26186194, 28514442]; MICB (BioGRID) [PMID 33961781]; MON2 (BioGRID) [PMID 33961781]; MROH1 (BioGRID) [PMID 33961781]; MT-ND1 (IntAct/BioGRID) [PMID 26186194, 28514442, 33961781]; MTCH1 (BioGRID) [PMID 26186194]; MTFP1 (IntAct/BioGRID) [PMID 26186194, 28514442, 33961781]; MTOR (BioGRID) [PMID 33961781]; MTPAP (BioGRID) [PMID 33961781]; MYADM (BioGRID) [PMID 33961781]; MYO19 (BioGRID) [PMID 33961781]; MYO1D (BioGRID) [PMID 26186194]; NEK3 (IntAct/BioGRID) [PMID 26186194, 28514442, 33961781]; NEPRO (BioGRID) [PMID 33961781]; NF1 (BioGRID) [PMID 26186194]; NME4 (IntAct/BioGRID) [PMID 28514442]; NOC2L (BioGRID) [PMID 33961781]; NSUN3 (BioGRID) [PMID 33961781]; NUBPL (BioGRID) [PMID 33961781]; OCRL (BioGRID) [PMID 26186194]; OSMR (BioGRID) [PMID 33961781]; PARL (BioGRID) [PMID 33961781].
VSIG4 interacts with PCDH1 (BioGRID) [PMID 33961781]; PCDH9 (IntAct/BioGRID) [PMID 26186194, 28514442]; PDK2 (IntAct/BioGRID) [PMID 21988832]; PI4KA (BioGRID) [PMID 33961781]; PIK3R1 (IntAct/BioGRID) [PMID 26186194, 28514442, 33961781]; PIK3R2 (BioGRID) [PMID 26186194]; PIK3R3 (BioGRID) [PMID 26186194]; PISD (BioGRID) [PMID 33961781]; PKN3 (IntAct/BioGRID) [PMID 26186194, 28514442, 33961781]; POMGNT1 (BioGRID) [PMID 33961781]; POP4 (IntAct/BioGRID) [PMID 26186194, 28514442, 33961781]; PRKD2 (BioGRID) [PMID 33961781]; PRORP (BioGRID) [PMID 33961781]; PRSS8 (BioGRID) [PMID 33961781]; PSMD14 (BioGRID) [PMID 30745168]; PTCD2 (IntAct/BioGRID) [PMID 26186194, 28514442, 33961781]; RAB13 (BioGRID) [PMID 26186194, 33961781]; RAB18 (BioGRID) [PMID 26186194]; RAB29 (BioGRID) [PMID 33961781]; RAB38 (BioGRID) [PMID 33961781]; RAD21 (BioGRID) [PMID 33961781]; RHBDF2 (BioGRID) [PMID 33961781]; RLIM (BioGRID) [PMID 33961781]; RNF213 (BioGRID) [PMID 33961781]; RPP38 (BioGRID) [PMID 26186194, 33961781].
VSIG4 interacts with RPTOR (BioGRID) [PMID 33961781]; SACM1L (BioGRID) [PMID 33961781]; SCAP (BioGRID) [PMID 33961781]; SCD5 (BioGRID) [PMID 33961781]; SEMA4C (BioGRID) [PMID 26186194]; SEZ6L2 (BioGRID) [PMID 33961781]; SGPL1 (IntAct/BioGRID) [PMID 26186194, 28514442, 33961781]; SH3BP4 (IntAct/BioGRID) [PMID 26186194, 28514442, 33961781]; SLC1A1 (BioGRID) [PMID 33961781]; SLC1A3 (BioGRID) [PMID 33961781]; SLC20A1 (BioGRID) [PMID 33961781]; SLC25A14 (BioGRID) [PMID 26186194, 33961781]; SLC25A15 (IntAct/BioGRID) [PMID 26186194, 28514442, 33961781]; SLC25A19 (BioGRID) [PMID 33961781]; SLC25A23 (IntAct/BioGRID) [PMID 28514442, 33961781]; SLC25A30 (BioGRID) [PMID 33961781]; SLC25A6 (IntAct/BioGRID) [PMID 26186194, 28514442, 33961781]; SLC27A3 (BioGRID) [PMID 33961781]; SLC30A9 (BioGRID) [PMID 26186194, 33961781]; SLC38A10 (BioGRID) [PMID 33961781]; SLC4A7 (IntAct/BioGRID) [PMID 28514442]; SLC5A3 (BioGRID) [PMID 26186194]; SLC7A11 (BioGRID) [PMID 33961781]; SLC7A2 (IntAct/BioGRID) [PMID 26186194, 28514442]; SMC1A (BioGRID) [PMID 33961781].
VSIG4 interacts with SPAG9 (BioGRID) [PMID 33961781]; SPINT1 (BioGRID) [PMID 33961781]; SPNS1 (BioGRID) [PMID 33961781]; SRC (BioGRID) [PMID 33961781]; SREBF2 (BioGRID) [PMID 33961781]; STARD3 (BioGRID) [PMID 33961781]; SYNJ2BP (BioGRID) [PMID 33961781]; TBL2 (BioGRID) [PMID 33961781]; TCAF2 (IntAct/BioGRID) [PMID 26186194, 28514442, 33961781]; TIGD5 (IntAct/BioGRID) [PMID 26186194, 28514442, 33961781]; TIMM29 (IntAct/BioGRID) [PMID 28514442]; TMCO1 (BioGRID) [PMID 33961781]; TNFAIP2 (BioGRID) [PMID 33961781]; TNFRSF10B (BioGRID) [PMID 33961781]; TNFSF9 (BioGRID) [PMID 33961781]; TRIM72 (BioGRID) [PMID 29268030]; TTC27 (BioGRID) [PMID 33961781]; TUBGCP3 (BioGRID) [PMID 26186194, 33961781]; TVP23C (IntAct/BioGRID) [PMID 26186194, 28514442, 33961781]; UBE3C (BioGRID) [PMID 26186194, 33961781]; UPK3BL1 (BioGRID) [PMID 26186194]; VAMP5 (IntAct/BioGRID) [PMID 32296183]; WDR44 (BioGRID) [PMID 26186194, 33961781]; WDR48 (BioGRID) [PMID 33961781]; XPR1 (IntAct/BioGRID) [PMID 26186194, 28514442, 33961781].
VSIG4 interacts with XRCC3 (BioGRID) [PMID 26186194]; ZDHHC6 (IntAct/BioGRID) [PMID 26186194, 28514442, 33961781]; ZNF146 (BioGRID) [PMID 26186194]; ZNF558 (BioGRID) [PMID 33961781].